primitive streak formation
Xenopus laevis, Gene Ontology annotations

The developmental process pertaining to the initial formation of the primitive streak from unspecified parts. The primitive streak is a ridge of cells running along the midline of the embryo where the mesoderm ingresses. It defines the anterior-posterior axis.

Identifier: GO:0090009
Parent terms: is a anatomical structure formation involved in morphogenesis; part of gastrulation with mouth forming second; part of anterior/posterior axis specification
Aspect: biological process
Evidence codes: ISS sequence or structural similarity

Genes annotated directly (1):
- lhx1.L (LIM homeobox 1 L homeolog): acts upstream of or within, ISS
